GO term: L-glutamate transmembrane import into vacuole
Species: Schizosaccharomyces pombe
Database: Gene Ontology annotations
Description: The directed movement of L-glutamate into the vacuole across the vacuolar membrane.
Identifier: GO:0090515
Parent terms: is a L-glutamate transmembrane transport; is a glutamate transmembrane import into vacuole
Aspect: biological process
Evidence codes: IMP mutant phenotype

Genes annotated directly (1):
- avt5 (vacuolar amino acid transmembrane transporter Avt5): involved in, IMP PMID:20388511
